Moesziomyces aphidis: curated Gene Ontology annotations
Source: UniProt-GOA
Evidence codes: EXP inferred from experiment; IDA direct assay; ISS sequence or structural similarity

iron ion binding (molecular function, GO:0005506)
- PaG_05861 (Aromatic dioxygenase PaG_05861): enables, IDA PMID:40747015

obsolete resveratrol binding (molecular function, GO:1905594)
- PaG_05861: enables, ISS

oxidoreductase activity, acting on single donors with incorporation of molecular oxygen, incorporation of two atoms of oxygen (molecular function, GO:0016702)
- PaG_05861: enables, IDA PMID:40747015

triacylglycerol lipase activity (molecular function, GO:0004806)
- PaG_04054 (Lipase A): enables, EXP PMID:17631665; enables, EXP PMID:16575565

vanillin biosynthetic process (biological process, GO:0042189)
- PaG_05861: involved in, IDA PMID:40747015

extracellular region (cellular component, GO:0005576)
- PaG_04054: located in, EXP PMID:16575565
